Organism: Mus musculus
Source: miEAA, GO Annotations indirect mature

microRNAs (2):
mmu-miR-1192, mmu-miR-495-3p

microRNA set: NAD-dependent protein demyristoylase activity (GO:0140773)
